Gene set: PMC9691391-7945884.f3.pdf-165-ENSG00000167981 ZNF597
Species: Homo sapiens
Database: Enrichr library Rummagene transcription factors
Study: PMC9691391
Set type: gene sets mined from supplementary tables of open-access papers
Resource: https://rummagene.com/

Genes (39):
AGFG2, ARFIP2, ARNT, ATP7B, ATXN1L, BLTP1, CASP9, CWC25, D2HGDH, DGKE, DTNBP1, EMILIN2, EVA1A, F11R, FADS3, HEXA, JADE3, KCNK1, KCNK12, MEF2A, MPHOSPH8, NDUFA8, NDUFAF8, NEUROD1, ORC1,
PCDHA13, PDZRN3, PROX2, RALGPS1, RNF122, RUVBL2, SNRNP200, SPACA9, SUMO1, TSPAN6, YIPF6, ZNF585A, ZNF585B, ZNF646
